Organism: Canis lupus familiaris
Source: Gene Ontology annotations
Aspect: cellular component
Evidence codes: IBA biological aspect of ancestor; IEA electronic annotation; ISA sequence alignment

Genes annotated directly (2):
- KCNMA1 (potassium calcium-activated channel subfamily M alpha 1): located in, ISA PMID:8973172
- PRNP (prion protein): part of, IEA

Genes annotated directly: located in, IEA (7):
- AP1S1 (adaptor related protein complex 1 subunit sigma 1)
- AP3D1 (adaptor related protein complex 3 subunit delta 1)
- CPLX2 (complexin 2)
- LRRK2 (leucine rich repeat kinase 2)
- RAB3A (RAB3A, member RAS oncogene family)
- RAB5A (RAB5A, member RAS oncogene family)
- UNC13B (unc-13 homolog B)

Genes annotated directly: is active in, IBA | located in, IEA (17):
- CALB1 (calbindin 1)
- UNC13A (unc-13 homolog A)
- GHRH (growth hormone releasing hormone)
- OPHN1 (oligophrenin 1)
- SCGN (secretagogin, EF-hand calcium binding protein)
- SLC18A1 (solute carrier family 18 member A1)
- CALB2 (calbindin 2)
- SLC18A3 (solute carrier family 18 member A3)
- SLC18A2 (solute carrier family 18 member A2)
- UNC13C (unc-13 homolog C)
- PRSS12 (serine protease 12)
- CPLX4 (complexin 4)
- NMU (neuromedin U)
- NAPB (NSF attachment protein beta)
- CPLX3 (complexin 3)
- CPLX1 (complexin 1)
- NAPA (NSF attachment protein alpha)

Further genes annotated to more specific terms (2):
- MICAL1 (microtubule associated monooxygenase, calponin and LIM domain containing 1)
- TNN (tenascin N)

GO term: terminal bouton
Terminal inflated portion of the axon, containing the specialized apparatus necessary to release neurotransmitters. The axon terminus is considered to be the whole region of thickening and the terminal bouton is a specialized region of it.
Identifier: GO:0043195
Synonyms: bouton; presynaptic bouton; synaptic bouton; terminal button
Parent terms: is a presynapse; part of axon terminus
Child terms with annotated genes: hippocampal mossy fiber expansion (2)
